GO term: negative regulation of cell cycle G1/S phase transition
Species: Danio rerio
Database: Gene Ontology annotations
Description: Any signaling pathway that decreases or inhibits the activity of a cell cycle cyclin-dependent protein kinase to modulate the switch from G1 phase to S phase of the cell cycle.
Identifier: GO:1902807
Synonyms: down regulation of cell cycle G1/S phase transition; down-regulation of cell cycle G1/S phase transition; downregulation of cell cycle G1/S phase transition
Parent terms: is a negative regulation of cell cycle phase transition; is a regulation of cell cycle G1/S phase transition
Regulates: negatively regulates cell cycle G1/S phase transition
Child terms with annotated genes: negative regulation of G1/S transition of mitotic cell cycle (8)
Aspect: biological process
Evidence codes: IEA electronic annotation

Genes annotated directly (1):
- cdkn2d (cyclin dependent kinase inhibitor 2D): involved in, IEA

Further genes annotated to more specific terms (8):
ccnd1, cdkn1ba, dlg1a, dlg1b, e2f7, kank2, myo16, waca
